Organism: Rattus norvegicus
Source: miEAA, GO Annotations indirect mature

microRNAs (4):
rno-miR-181a-5p rno-miR-30a-5p rno-miR-34a-5p rno-miR-423-3p

microRNA set: lipid metabolic process (GO:0006629)
